SYT1 (Homo sapiens): relations recorded in MSigDB transcription factor motif sets

SYT1 has its expression controlled by CUX1; FOXF2; PBX1; POU2F1; POU3F2; TCF3.